Fingerprint intracellular accumulation of autofluorescent lipopigment storage material
Homo sapiens, Human Phenotype Ontology gene annotations

An intracellular accumulation of autofluorescent lipopigment storage material in a trabecular or fingerprint-like pattern.

Identifier: HP:0003208
Synonyms: Fingerprint profiles ultrastructurally; Fingerprint profiles ultrastructurally in cells
Parent terms: is a Intracellular accumulation of autofluorescent lipopigment storage material

Genes with this phenotype in their diseases (6):
- KCTD7 (potassium channel tetramerization domain containing 7): progressive myoclonic epilepsy type 3 (OMIM:611726)
- CLN6 (CLN6 transmembrane ER protein): ceroid lipofuscinosis, neuronal, 6B (Kufs type) (OMIM:204300); ceroid lipofuscinosis, neuronal, 6A (OMIM:601780)
- DNAJC5 (DnaJ heat shock protein family (Hsp40) member C5): ceroid lipofuscinosis, neuronal, 4 (Kufs type) (OMIM:162350)
- CLN5 (CLN5 lysosomal BMP synthase): neuronal ceroid lipofuscinosis 5 (OMIM:256731)
- CLN8 (CLN8 transmembrane ER and ERGIC protein): neuronal ceroid lipofuscinosis 8 (OMIM:600143, 6/6); Northern epilepsy (ORPHA:1947, frequent)
- CLN3 (CLN3 lysosomal/endosomal transmembrane protein, battenin): neuronal ceroid lipofuscinosis 3 (OMIM:204200, 1/1)
